Mast cell, Decidua
Homo sapiens, CellMarker 2.0

Cell Ontology: CL:0000097
Papers: The Immune Atlas of Human Deciduas With Unexplained Recurrent Pregnancy Loss. Frontiers in immunology 2021 (PMID 34168655)
Tissue: Decidua
Condition: normal

Marker genes (9):
- CLU (clusterin): experiment (PMID 34168655)
- CPA3 (carboxypeptidase A3): experiment (PMID 34168655)
- CTSG (cathepsin G): experiment (PMID 34168655)
- GATA2 (GATA binding protein 2): experiment (PMID 34168655)
- HDC (histidine decarboxylase): experiment (PMID 34168655)
- LMNA (lamin A/C): experiment (PMID 34168655)
- MS4A2 (membrane spanning 4-domains A2): experiment (PMID 34168655)
- TPSAB1 (tryptase alpha/beta 1): experiment (PMID 34168655)
- VWA5A (von Willebrand factor A domain containing 5A): experiment (PMID 34168655)
